Organism: Homo sapiens
Source: Enrichr library BioPlex 2017
Set type: proteins that physically interact with the named protein or belong to its complex
Resource: http://bioplex.hms.harvard.edu/

Genes (81):
ABHD17B, ARSB, ARSK, BCHE, BMP1, CACNA2D1, CACNA2D2, CEMIP2, CHRNA5, CILP2, CNPY3, CNTNAP3, COCH, COL14A1, COL18A1, COL6A1, CPD, CTBS, CTSF, CTSV, DEFA1B, EDEM3, EEF2, EGFR, ERAP1,
FBLN1, FSTL1, GALNS, GRN, HS6ST1, IGFBP2, IGSF3, ITGA7, ITGAV, LAMA3, LAMA5, LAMB1, LAMB2, LDLR, LGMN, LIFR, LOXL2, LRFN3, LRP12, MAN2A2, MANBA, MCMBP, MICA, MOXD1, NID2,
NOTCH3, NPC2, NPTX1, NRP2, NXPH4, PLAT, PLXNA1, PLXNA2, PLXNB2, PPP3CA, PPP3CB, PPP3CC, PPP3R1, PRADC1, PXDN, SCARB1, SLIT2, SMOC1, SULF2, SUSD1, TGFB1, TGFBR3, TIMP3, TJP1, TKFC,
TMEM131, TMEM132A, TMEM67, TTC17, UBE3D, WNT5A

Gene set: DEFA1
